ZNF561 (Homo sapiens): relations recorded in curated interaction databases

ZNF561 interacts with AGR2 (BioGRID) [PMID 30575818]; CUL3 (BioGRID) [PMID 35563538]; ELAVL1 (BioGRID) [PMID 19322201]; MOV10 (BioGRID) [PMID 22658674]; PRKN (BioGRID) [PMID 35509820]; PSMC1 (IntAct/BioGRID) [PMID 26496610]; STYK1 (IntAct/BioGRID) [PMID 35384245]; TEX19 (BioGRID) [PMID 33961781]; TRIM28 (BioGRID) [PMID 33961781, 35271311]; ZNF562 (IntAct/BioGRID) [PMID 26186194, 28514442, 33961781].